Organism: Homo sapiens
Source: miEAA, NPInter mature

microRNAs (16):
hsa-miR-1224-3p, hsa-miR-1299, hsa-miR-185-3p, hsa-miR-192-3p, hsa-miR-2117, hsa-miR-215-5p, hsa-miR-3127-5p, hsa-miR-3173-3p, hsa-miR-326, hsa-miR-330-3p, hsa-miR-361-3p, hsa-miR-382-3p, hsa-miR-4273, hsa-miR-4644, hsa-miR-518c-3p, hsa-miR-877-3p

microRNA set: TOMM40L
